A-443654
Homo sapiens, DSigDB

Evidence: PubChem bioassay activity

Targets (14):
- GMNN (geminin DNA replication inhibitor): Potency 2.3109 uM
- EPAS1 (endothelial PAS domain protein 1)
- CFTR (CF transmembrane conductance regulator)
- SMAD3 (SMAD family member 3): Potency 1.0 uM; Potency 1.636 uM
- NFE2L2 (NFE2 like bZIP transcription factor 2): Potency 5.1735 uM
- IDH1 (isocitrate dehydrogenase (NADP(+)) 1): Potency 18.3564 uM
- MITF (melanocyte inducing transcription factor)
- ATXN2 (ataxin 2): Potency 11.2202 uM
- TDP1 (tyrosyl-DNA phosphodiesterase 1): Potency 0.5805 uM
- NR5A2 (nuclear receptor subfamily 5 group A member 2)
- TNFRSF10B (TNF receptor superfamily member 10b)
- NCOA1 (nuclear receptor coactivator 1)
- NCOA3 (nuclear receptor coactivator 3)
- IL1B (interleukin 1 beta)
